# B cell, Pluripotent stem cell

Organism: Mus musculus
Source: CellMarker 2.0
Tissue: Pluripotent stem cell
Condition: normal

Marker genes (2):
- Cd79a (CD79A antigen (immunoglobulin-associated alpha)): experiment (PMID 33526011)
- Ly6d (lymphocyte antigen 6 family member D): experiment (PMID 33526011)

Cell Ontology: CL:0000236
Papers: Single-cell RNA-seq reveals a concomitant delay in differentiation and cell cycle of aged hematopoietic stem cells. BMC biology 2021 (PMID 33526011)
